Relations of Homo sapiens ZNF474 in curated interaction databases, through Pathway Commons

ZNF474 interacts with ABI2 (IntAct/BioGRID) [PMID 32296183]; ATP6V0D2 (IntAct/BioGRID) [PMID 32296183]; BANP (IntAct/BioGRID) [PMID 32296183]; C2CD6 (IntAct/BioGRID) [PMID 32296183]; CABP5 (IntAct/BioGRID) [PMID 32296183]; CCDC57 (IntAct/BioGRID) [PMID 32296183]; COMMD8 (IntAct/BioGRID) [PMID 32296183]; CPNE7 (IntAct/BioGRID) [PMID 32296183]; CTNNA3 (IntAct/BioGRID) [PMID 32296183]; FRMD8 (IntAct/BioGRID) [PMID 32296183]; GPATCH11 (IntAct/BioGRID) [PMID 32296183]; GRB2 (IntAct/BioGRID) [PMID 32296183]; GYS1 (IntAct/BioGRID) [PMID 32296183]; IL16 (IntAct/BioGRID) [PMID 32296183]; KCTD7 (IntAct/BioGRID) [PMID 32296183]; MCMBP (IntAct/BioGRID) [PMID 32296183]; MLH1 (IntAct/BioGRID) [PMID 32296183]; NOXA1 (IntAct/BioGRID) [PMID 32296183]; PFKFB1 (IntAct/BioGRID) [PMID 32296183]; PPL (IntAct/BioGRID) [PMID 32296183]; PRKAB2 (IntAct/BioGRID) [PMID 32296183]; RSPH14 (IntAct/BioGRID) [PMID 32296183]; SEPHS1 (IntAct/BioGRID) [PMID 32296183]; TCF19 (IntAct/BioGRID) [PMID 32296183]; TEKT4 (IntAct/BioGRID) [PMID 32296183].
ZNF474 interacts with TRIM23 (IntAct/BioGRID) [PMID 32296183]; TSR2 (IntAct/BioGRID) [PMID 32296183]; UBASH3A (IntAct/BioGRID) [PMID 32296183]; ZIC1 (IntAct/BioGRID) [PMID 32296183].